# halogen metabolic process

Organism: Rattus norvegicus
Source: Gene Ontology annotations
Aspect: biological process
Evidence codes: IEP expression pattern

The chemical reactions and pathways involving any halogen, elements of Group VII; includes metabolism of halogen-containing compounds.

Genes annotated directly (1):
- Txnrd1 (thioredoxin reductase 1): involved in, IEP PMID:21406454

Identifier: GO:0070276
Synonyms: halogen metabolism
Parent terms: is a small molecule metabolic process
